regulation of Ras protein signal transduction (GO:0046578)
Caenorhabditis elegans, WormEnrichr library GO Biological Process AutoRIF

Set type: genes linked to the term through PubMed papers that mention both

Genes (112):
alx-1, rheb-1, sos-1, lin-1, sur-6, lin-39, egl-27, sur-7, gap-2, cyb-3, sur-2, lin-36, dpy-22, rog-1, cwn-1, gap-1, mls-2, mom-2, gcn-2, dpl-1, vab-23, daf-18, efl-1, pac-1, mig-14,
daf-2, F15E6.3, let-60, lin-3, rin-1, cdf-2, eor-2, lrr-1, lin-56, egl-20, puf-5, lin-48, unc-51, mpk-1, cyd-1, wwp-1, gld-1, lin-17, fbf-1, ins-7, lin-35, lin-65, egl-1, amx-2, lin-8,
ajm-1, lag-2, cdf-1, itr-1, unc-6, ubc-9, lin-11, glp-1, mig-1, cye-1, puf-8, egl-15, fbf-2, cha-1, cka-2, rac-2, sli-1, cic-1, unc-14, egl-38, ced-10, unc-101, daf-16, ndk-1, unc-5,
puf-3, let-23, bar-1, mes-4, cdk-8, pgl-1, sur-5, zfp-1, lin-12, mek-2, sem-5, eor-1, lin-15A, unc-15, gap-3, lin-15B, rab-5, lig-4, smp-1, mom-5, lin-25, let-19, lin-29, lin-31, sem-4,
lin-26, cwn-2, ark-1, cog-1, lin-45, smo-1, lin-44, rba-1, egl-18, pry-1, ins-1, ksr-1
